t70-white-adipose_male_8w
Rattus norvegicus (genes given as human orthologs), Harmonizome dataset MoTrPAC Rat Endurance Exercise Training

rat tissue sample identified by [tissue]_[sex]_[age in weeks] (Molecular Transducers of Physical Activity Consortium)

Set type: tissue sample
Association: gene-tissue sample association by differential expression of gene across tissue samples
Measurement: gene expression by RNA-seq

High expression (20):
- THEM5 (thioesterase superfamily member 5)
- TRIM67 (tripartite motif containing 67)
- TRBV1 (T cell receptor beta variable 1 (pseudogene))
- CTSZ (cathepsin Z)
- CLCA1 (chloride channel accessory 1)
- LY6D (lymphocyte antigen 6 family member D)
- KRT32 (keratin 32)
- SCN10A (sodium voltage-gated channel alpha subunit 10)
- DHTKD1 (dehydrogenase E1 and transketolase domain containing 1)
- DGAT2L6 (diacylglycerol O-acyltransferase 2 like 6)
- TLX1 (T cell leukemia homeobox 1)
- CERS3 (ceramide synthase 3)
- SIDT1 (SID1 transmembrane family member 1)
- GLYCAM1 (glycosylation dependent cell adhesion molecule 1 (pseudogene))
- CNP (2',3'-cyclic nucleotide 3' phosphodiesterase)
- TAPBP (TAP binding protein)
- ADGRG7 (adhesion G protein-coupled receptor G7)
- MAN2B2 (mannosidase alpha class 2B member 2)
- POU2F2 (POU class 2 homeobox 2)
- XKRX (XK related X-linked)

Low expression (5):
- AMY1A (amylase alpha 1A)
- BPI (bactericidal permeability increasing protein)
- PROC (protein C, inactivator of coagulation factors Va and VIIIa)
- IGFN1 (immunoglobulin like and fibronectin type III domain containing 1)
- ECH1 (enoyl-CoA hydratase 1)
